# abnormal vestibular hair cell morphology

Organism: Mus musculus (genes given as human orthologs)
Source: Harmonizome dataset MPO Gene-Phenotype Associations
Set type: phenotype
Association: gene-phenotype associations from phenotyping studies of knockout mice
Measurement: association by various assays depending on phenotype

any structural anomaly of the mechanoreceptor cells in the sensory epithelium of the maculae and cristae of the membranous labyrinth of the internal ear; afferent and efferent nerve fibers of the vestibular nerve end synaptically on them; from the apical end of each cell a bundle of stereocilia and a kinocilium extend into the statoconial membrane of the maculae and the cupula of the cristae (Mammalian Phenotype Ontology, MP_0002623)

Genes (36):
GFI1 SOX2 CACNG2 CLIC5 ITGA8 KIT ATF2 SRRM4 VANGL2 HES1 POU4F3 KCNJ10 CDH23 NTRK2 EYA1 KCNQ1 MIR96 HMX3 MYO7A HMX2 BDNF LOC102723475 GRXCR1 FGF10 LAMA2
USH1G HES5 USH1C PTPRQ MYO6 ATP2B2 TMPRSS3 ATOH1 BMP4 SLC26A4 ESPN

Link: http://www.informatics.jax.org/searches/Phat.cgi?id=MP:0002623
